Organism: Mus musculus
Source: MSigDB 2026.2.Mm, Mammalian Phenotype Ontology

Members (18):
- Alpl (alkaline phosphatase, liver/bone/kidney)
- Ascl5 (achaete-scute family bHLH transcription factor 5)
- Ccdc154 (coiled-coil domain containing 154)
- Csf1 (colony stimulating factor 1 (macrophage))
- Eda (ectodysplasin-A)
- Edar (ectodysplasin-A receptor)
- Fam20c (FAM20C, golgi associated secretory pathway kinase)
- Ibsp (integrin binding sialoprotein)
- Nfic (nuclear factor I/C)
- Notum (notum palmitoleoyl-protein carboxylesterase)
- Ostm1 (osteopetrosis associated transmembrane protein 1)
- Postn (periostin, osteoblast specific factor)
- Pou1f1 (POU domain, class 1, transcription factor 1)
- Rps6ka3 (ribosomal protein S6 kinase A3)
- Slc39a13 (solute carrier family 39 (metal ion transporter), member 13)
- Sp6 (trans-acting transcription factor 6)
- Trp63 (transformation related protein 63)
- Wnt10a (WNT family member 10A)

Set: MP_ABNORMAL_TOOTH_ROOT_MORPHOLOGY
any structural anomaly of the part of a tooth that is implanted in the gum; the root is located below the neck of the tooth, covered by cementum rather than enamel, and attached by the periodontal ligament to the alveolar bone
Exact source: MP:0030493
